Organism: Homo sapiens
Source: ChEA3 tissue library, skin
Content: genes co-expressed with the factor in samples of this tissue

Co-expressed genes (300):
UPP1, PCDHAC2, TRIB3, GTPBP2, HSPA5, NKX2-8, AREG, VEGFA, KCNQ1, SYT7, TMEM61, IER3, ITGA3, MAP1LC3B, LAMB3, C22orf23, ERRFI1, MISP, PROSER2, TAS2R6P, SEL1L3, SPINT2, SLC9A1, FUT3, BAIAP2L1,
DUSP5, ERICH2, AC013268.3, CTD-2649C14.1, CDCP1, PITPNM3, UNC5B, PORCN, DDIT4, SERINC2, NDRG1, HBEGF, OR7E22P, ODC1, FLNB, CHST1, PCK2, TSLP, PSPHP1, HYOU1, OCIAD2, DOK7, BHLHA15, LURAP1L, SLC7A5,
RP11-495P10.9, TNFRSF10B, TMC4, VILL, STXBP2, MICAL2, LAMC2, GUCA1B, MST1R, VAV2, AARS1, NKX2-1, IL33R, LRRC8A, FBXO2, JOSD1, SPATA31F1, SPIRE1, ANXA3, CRYBB3, GCLC, SLC2A9, TCEA1, MICALL1, CLDN7,
ASNS, CLMB, TPBG, SESN2, TBL1Y, EPHA2, TRIM25, CORO2A, CAMSAP2, MTNR1A, HCG4B, NECTIN1, CELSR1, GALNT3, ENTPD3, ASB1, ETNK2, ITGB4, KHNYN, COL4A6, COL7A1, KRTCAP3, AGR2, SLC3A2, ERN1,
XPOT, SH3TC1, EVPLL, RP11-392E22.5, SERPINF2, NFE2L1, CSNK2A1, B3GNT3, USP43, CBX4, PTP4A1, PHEX, S100A14, NHSL3, RASSF6, MKNK2, PPP1R15A, AC104650.1, RNF145, CMTM4, RP11-763B22.3, NDUFA3P4, PAX9, GFPT1, GARIN4,
JAG1, ZNF185, ESRP1, GCC1, EGFR, GPCPD1, FTSJ1, CPD, TSPAN1, NAGS, CBLC, G0S2, SACK1E, RP11-434D2.11, CDH3, ADM2, PKP2, CEBPG, SEMA4B, DOCK6, AC005077.14, RP11-670E13.3, RPS6KA1, EIF1, E2F7,
AL022345.7, BCL2L1, DSG2, ARL4D, RP1-37N7.5, SEPTIN14P2, XXBAC-BPG170G13.31, SLC44A4, HLA-K, AC093162.5, TGIF1, KCMF1, SLITRK6, MARK1, ARHGEF34P, NIBAN1, PDXK, SPINT1, CTB-60B18.22, FLII, ARHGEF16, CNKSR1, GPR39, ARG2, GALE,
ATP2C2, TMED7-TICAM2, PIP4K2C, CLSTN1, CCNO, LRRC59, VSTM2L, SPDEF, STRCP1, SPX, EFNB1, ADAM15, RBCK1, PLXNA2, RP11-250H24.2, MAP2K1, SHC1, ZXDB, RNF128, ARRDC1, MYO5BP2, STX1A, LAMP3, ATRN, WASF2,
B3GNT5, EDARADD, HUS1B, AOC2, TBC1D2, FAM120A, ARHGEF5, HSPA13, LINC02693, GJB3, NHERF1, PRNP, PTPRF, ALS2CL, KDF1, TRIM75, CLGN, DMRTA2, PANX2, AKR1C2, SLC38A1, DTNB, LINC03040, ZNF598, MET,
AGRN, MAP3K9, ADGRG1, UBAP1, SOX15, MID1IP1, EPB41L4B, SLC25A47P1, PFDN2, MARS1, CGB7, CAPRIN2, MANF, CCNI, TOM1L1, BLVRB, C19orf33, MBD1, AL034550.1, AIFM3, GPR153, SMURF1, PLEK2, NAPRT, TNFRSF10A,
RP11-666O2.5, CARD11, OVOL2, GARS1, COX7A2P1, MAFG, AMELY, SMCO2, ADAM8, PLCH2, FOXA1, CAPG, MAPK13, PPDPF, WNT7B, TPD52L2, ADAM17, S100A16, TGFA, CTD-3199J23.6, ZBTB45P1, MDFI, TM7SF3, ITPR3, BAK1,
SYBU, BCR, LNX2, SEMA3F, NDE1, SLC1A5, XPR1, SHMT2, OR9A3P, CA7, PPP4R4, CLDN12, SEC23B, BNC1, GSDME, PPIP5K1, FSTL3, F11R, CHMP4C, ERFE, MROH6, SREBF2, VASP, PXN, GPX3

Transcription factor: FOXA2 (forkhead box A2)
